# GO0015220 choline transmembrane transporter activity

Organism: Mus musculus
Source: miEAA, miRWalk GO mature

microRNAs (3):
mmu-let-7b-5p mmu-miR-149-5p mmu-miR-19b-3p
